Organism: Homo sapiens
Source: Harmonizome dataset TargetScan Predicted Conserved microRNA Targets
Set type: microRNA
Association: target gene-microRNA associations predicted using conserved miRNA seed sequences
Measurement: association by computational motif search

Genes (206):
REPS2, EMC7, DNAJC18, SRL, ANKRD17, NDST3, KLF8, CREM, OPCML, MAP3K1, USF3, NFIX, SH3RF2, NMNAT2, EIF5, CRTC3, ELL, LOC100507462, TNIK, HSPG2, TIMP3, HAO1, ATP6V0C, MAT2A, TMPO,
PAXBP1, UBAP2L, MAP3K9, MARS2, DAAM2, CCDC88A, ICE1, TENM1, FHL1, AK2, KLHL29, IRX6, ANKRD42, EIF4E3, PAX6, SESTD1, RABEP1, FAM216A, TNRC6A, PPARGC1A, COPS2, HDAC5, PPARGC1B, BICRAL, PRKAG2,
LYPLA2, HNRNPAB, ADD3, PLOD2, PPP1R26, MADD, BZW1, ATP1B3, CMTM4, SPOCK2, SPOCK1, AGO1, ACTR3B, HS3ST2, MEIS2, CELF1, ARID2, FARSB, GGA3, ZMYM2, UBAP1, CBL, CAV3, AFTPH, ADCY1,
LHFPL4, USP35, TMEM47, GARRE1, ARHGAP23, CLSTN1, CIAPIN1, SGSM1, HOXC11, ZC2HC1C, KDM7A, TSPAN3, TUBB2B, ISLR2, LEPROTL1, GATAD2B, USP34, CRTAM, TFAP2E, MEF2D, SH3PXD2A, EGR2, MGMT, KLF13, SSH1,
ZBTB5, UPF3B, UMPS, PTPN1, SAR1A, EHF, NDEL1, SEZ6L, PLPP3, PDE7A, QTMAN, UBE4A, CLIC3, CHD2, ZNRF1, PCGF5, CAVIN1, TMCC3, HS2ST1, LRP4, MAPK10, CHD5, CBFA2T2, SLC35A3, ZNF592,
SLC25A25, CAPRIN1, EXTL1, BTBD7, TOP1, TMEM260, CD84, ATP2B2, PPARA, RETREG2, CLASP2, KCTD1, ALKBH5, UBFD1, CXADR, IPO7, PIK3C2B, SLC25A36, ACVR1C, GLG1, KCMF1, ZSWIM5, CMIP, BCL2L11, TREML2,
OTX2, KIAA1549L, GRIK3, PPP3R1, LMX1B, DDX3X, KCTD2, FRS2, NPEPPS, POU2F1, AGO4, GZF1, TRIM39, TMEM120B, ZBTB41, ZBTB22, RAB1B, DCX, TUBB1, ZRANB1, CREB5, PCDH19, ASH1L, MMAB, TFDP2,
PIGK, ARPP19, DLGAP2, XPO4, RAI1, LRATD1, EPB41L1, FOXN3, DDX3Y, IGF2BP2, SEMA4G, PTPN3, PTGR3, CADM2, NPAS3, MTX3, EFNA5, GPR26, SHROOM4, NFIA, BEND3, RBFOX2, CREB1, SLC5A3, CCNT2,
TNRC6B, NFIB, ECE1, FAM131B, SYNRG, PEG3

Gene set: hsa-miR-1197
microRNA 1197. microRNAs (miRNAs) are short (20-24 nt) non-coding RNAs that are involved in post-transcriptional regulation of gene expression in multicellular organisms by affecting both the stability and translation of mRNAs. miRNAs are transcribed by RNA polymerase II as part of capped and polyadenylated primary transcripts (pri-miRNAs) that can be either protein-coding or non-coding. The primary transcript is cleaved by the Drosha ribonuclease III enzyme to produce an approximately 70-nt stem-loop precursor miRNA (pre-miRNA), which is further cleaved by the cytoplasmic Dicer ribonuclease to generate the mature miRNA and antisense miRNA star (miRNA*) products. The mature miRNA is incorporated into a RNA-induced silencing complex (RISC), which recognizes target mRNAs through imperfect base pairing with the miRNA and most commonly results in translational inhibition or destabilization of the target mRNA. The RefSeq represents the predicted microRNA stem-loop. [provided by RefSeq, Sep 2009] (NCBI Entrez Gene Database, 100302250)
Link: http://www.targetscan.org/cgi-bin/targetscan/vert_70/targetscan.cgi?mirg=hsa-miR-1197
